Organism: Sus scrofa
Source: Gene Ontology annotations
Aspect: cellular component
Evidence codes: IBA biological aspect of ancestor; IEA electronic annotation

Genes annotated directly (7):
- TONSL (tonsoku like, DNA repair protein): colocalizes with, IEA
- MCM5 (minichromosome maintenance complex component 5): part of, IEA; IBA
- MCM3 (minichromosome maintenance complex component 3): part of, IEA; IBA
- MCM8 (minichromosome maintenance 8 homologous recombination repair factor): part of, IBA; IEA
- MCM7 (minichromosome maintenance complex component 7): part of, IEA; IBA
- MMS22L (MMS22 like, DNA repair protein): colocalizes with, IEA
- MCMBP (minichromosome maintenance complex binding protein): colocalizes with, IEA

Genes annotated directly: part of, IEA (4):
- MCM2 (minichromosome maintenance complex component 2)
- MCM4 (minichromosome maintenance complex component 4)
- MCM6 (minichromosome maintenance complex component 6)
- MCM9 (minichromosome maintenance 9 homologous recombination repair factor)

GO term: MCM complex
A hexameric protein complex required for the initiation and regulation of DNA replication.
Identifier: GO:0042555
Synonyms: mini-chromosome maintenance complex
Parent terms: is a protein-containing complex
Child terms with annotated genes: MCM8-MCM9 complex (2)
